Gene set: abnormal brain weight
Species: Mus musculus (genes given as human orthologs)
Database: Harmonizome dataset MPO Gene-Phenotype Associations
Description: anomaly in the average weight of the brain (Mammalian Phenotype Ontology, MP_0012775)
Link: http://www.informatics.jax.org/searches/Phat.cgi?id=MP:0012775
Set type: phenotype
Association: gene-phenotype associations from phenotyping studies of knockout mice
Measurement: association by various assays depending on phenotype

Genes (72):
- CD81 (CD81 molecule)
- SLC6A4 (solute carrier family 6 member 4)
- PAPPA2 (pappalysin 2)
- DYRK1A (dual specificity tyrosine phosphorylation regulated kinase 1A)
- CPAP (centrosome assembly and centriole elongation protein)
- SELENBP1 (selenium binding protein 1)
- NFIX (nuclear factor I X)
- SHH (sonic hedgehog signaling molecule)
- PCMT1 (protein-L-isoaspartate (D-aspartate) O-methyltransferase)
- GNPAT (glyceronephosphate O-acyltransferase)
- WWOX (WW domain containing oxidoreductase)
- DDIT3 (DNA damage inducible transcript 3)
- SYN2 (synapsin II)
- ATR (ATR checkpoint kinase)
- BCKDK (branched chain keto acid dehydrogenase kinase)
- PPT1 (palmitoyl-protein thioesterase 1)
- ATXN1 (ataxin 1)
- TKT (transketolase)
- CDKN1A (cyclin dependent kinase inhibitor 1A)
- PHF2 (PHD finger protein 2)
- NBEA (neurobeachin)
- OTX1 (orthodenticle homeobox 1)
- PLPPR4 (phospholipid phosphatase related 4)
- KLF3 (KLF transcription factor 3)
- CTSF (cathepsin F)
- CAV1 (caveolin 1)
- UBE3A (ubiquitin protein ligase E3A)
- HTRA2 (HtrA serine peptidase 2)
- CERS1 (ceramide synthase 1)
- CYP11B2 (cytochrome P450 family 11 subfamily B member 2)
- SLC12A6 (solute carrier family 12 member 6)
- SMARCA1 (SNF2 related chromatin remodeling ATPase 1)
- CACNA2D2 (calcium voltage-gated channel auxiliary subunit alpha2delta 2)
- VAMP7 (vesicle associated membrane protein 7)
- KIF14 (kinesin family member 14)
- RERE (arginine-glutamic acid dipeptide repeats)
- ASS1 (argininosuccinate synthase 1)
- MECP2 (methyl-CpG binding protein 2)
- B4GALT2 (beta-1,4-galactosyltransferase 2)
- HSD17B2 (hydroxysteroid 17-beta dehydrogenase 2)
- LAMA2 (laminin subunit alpha 2)
- MBD5 (methyl-CpG binding domain protein 5)
- ZDHHC17 (zDHHC palmitoyltransferase 17)
- ASPM (assembly factor for spindle microtubules)
- SPEF2 (sperm flagellar and cilia associated 2)
- TG (thyroglobulin)
- TERT (telomerase reverse transcriptase)
- PPT2 (palmitoyl-protein thioesterase 2)
- PURA (purine rich element binding protein A)
- PFDN5 (prefoldin subunit 5)
- SCN1A (sodium voltage-gated channel alpha subunit 1)
- SIRT1 (sirtuin 1)
- CIT (citron rho-interacting serine/threonine kinase)
- KCNA1 (potassium voltage-gated channel subfamily A member 1)
- ZDHHC13 (zDHHC palmitoyltransferase 13)
- CDKN1B (cyclin dependent kinase inhibitor 1B)
- SFRP1 (secreted frizzled related protein 1)
- PTEN (phosphatase and tensin homolog)
- GHR (growth hormone receptor)
- ADIPOR2 (adiponectin receptor 2)
- NPC1 (NPC intracellular cholesterol transporter 1)
- AKT3 (AKT serine/threonine kinase 3)
- NRDC (nardilysin convertase)
- NDE1 (nudE neurodevelopment protein 1)
- APP (amyloid beta precursor protein)
- SLC2A1 (solute carrier family 2 member 1)
- DEDD (death effector domain containing)
- HAP1 (huntingtin associated protein 1)
- HDAC2 (histone deacetylase 2)
- MBD1 (methyl-CpG binding domain protein 1)
- PIKFYVE (phosphoinositide kinase, FYVE-type zinc finger containing)
- GPR85 (G protein-coupled receptor 85)
